Organism: Homo sapiens
Source: ChEA3 tissue library, muscle
Content: genes co-expressed with the factor in samples of this tissue

Co-expressed genes (300):
RP11-589N15.1, RETN, TMCC1P1, LONRF2P2, RP11-347H15.2, RP1-261G23.4, AC006427.2, MARK3P3, PCMTD1P7, RP11-342F17.2, TRGV10, EXOC5P1, OR7E148P, PRSS57, DNAJB5P1, RP11-511I11.1, VN2R19P, GSTA9P, RP5-1132H15.3, RP5-874C20.8, H2BP2, RP11-1K3.1, F9, RP11-259P6.3, HBZ,
CTD-2213F21.1, CR1L, AC010522.1, RP11-318A15.7, AL358852.1, CAPSL, FRMPD2B, RP11-567M21.3, SDR16C5, XXBAC-BPG248L24.12, HPCA, PMS2P2, AD000671.6, P2RY12, C2CD4B, FDXACB1, SCGN, RPS3P7, CD80, SEPTIN7P3, CYP2D7, SMIM21, FRMD7, RP11-475E11.9, KLHL35,
ADGRE3, C9, CTD-2349B8.1, ZSCAN23, CCDC142, CHST8, RP5-875O13.7, RFESD, CCDC134, P2RY13, AC003002.4, SFTPA1, C19orf81, RP11-490K7.4, C8orf44-SGK3, C19orf44, HOXA10-HOXA9, GFRAL, RP11-729L2.2, GYPB, PANO1, AC018755.18, CYP2C8, FOXD4L1, POU3F1,
RBM14-RBM4, EPHX3, UBTFL11, RP1-169K13.3, THAP12P7, RP11-301M17.1, ARHGAP11B, IL23A, CATIP, ADGRF3, TEFM, KCNJ1, DNAJC17, NPM1P14, SLC16A14, RYKP1, PMS2P7, TEX22, RBAK-RBAKDN, RP11-744K17.8, CTD-2554C21.1, RP11-1305N21.3, ZIC4, H1-12P, ZNF474,
H4C9, RP11-74C1.2, AGAP14P, FUT2BP, DNAI7, ABCB5, MTCO1P11, CYB5D2, RP11-174O3.3, TEX56P, ZNF628, S100A12, TUBA5P, TRMT10A, AC008686.1, BOLA1, AHSP, CDPF1, MRPL55, BPIFB1, CCDC188, SYCP3, HPGDS, QRICH1, H2BC6,
SCUBE2, RP11-342F17.1, SLC9B1, NEK8, WRAP53, IP6K2, RP11-834C11.7, KDM4D, ZSCAN5A, DBP, H2AC25, ZNF696, CEP83, CCNB3, NCF1B, SNHG33, AC104389.1, SEMA4A, B9D1, LNP1, GDF9, SOX3, ZBED8L, TTPA, RPS3AP12,
ATRIP, UST, CTD-3105H18.16, CEP170P1, MAGED4, GRM3, ZNF566, TRO, PGAM1P5, HES7, NEMP2, UBAP2, MAGIX, AC007906.1, VSIG8, RTL1, RBMX, CETN3, AP4S1, WBP1, RP11-488L18.4, NOP58, MTERF2, GYPA, PCDHB4,
RP11-701H24.9, RANBP1, AC003002.6, DKC1, ANKRD34A, H2AC12, SMG8, ZNF2, METTL14, DNASE1L2, DSCAML1, CCAR1, H4C16, HBE1, MFSD8, CTC1, SEPTIN7P9, H2BC15, H3C6, HSD17B7P2, CTD-2245F17.3, HEMGN, OR7E13P, ZBED8, C10orf55,
SLU7, NPHP3-ACAD11, TUBBP1, CCDC28A-AS1, SYS1-DBNDD2, H2BC18, ODAD4, TMEM107, CTD-3092A11.1, RPL21, C12orf57, ACTRT3, ZNRD2, PSG11, C16orf54, SCNN1G, SLC27A2, ARHGAP19-SLIT1, LRRC37A9P, AKAP3, SUGP1, LRRIQ3, LRRC36, CACYBPP2, GBP1P1,
H2BC7, GNL3, GSTCD, SMIM11B, CCRL2, LBX2, NOP56, CSKMT, RP11-613M10.9, MTRNR2L3, CCR10, RP11-724O16.1, RP11-43P5.1, RDH5, PPP1R16B, HES1, ARHGEF33, VRK3, PPP4R3B, PAQR5, CDC5L, AGTR2, TMC5, BLTP3A, GPR156,
ZC3H11B, TTC33, ARHGEF40, ELMO3, EFHB, INMT-MINDY4, TAF10, NUDT4B, NUDT4P2, SKIDA1, TLDC2, IWS1, ZNF763, POP4, ATXN7L1, RPL7P6, TRAF2, MAB21L1, ZNF317, TPTE2P5, DDX39B, WDR74, SCAND3, ZNF586, RPP30,
RAB4B-EGLN2, TRGV9, AKNAD1, INSM2, RPS2P45, CPA5, TAT, TMEM156, EPHA1, RP11-54D18.2, CLDND2, LRRC37A3, RP11-110J1.2, USP43, COL6A4P2, CCNK, FRS2, H2BC8, MPRIPP1, HNRNPA1P36, BTN2A3P, INHCAP, PCNX2, PSPH, CCDC61

Transcription factor: MSGN1 (mesogenin 1)
